Organism: Homo sapiens
Source: Gene Ontology annotations (part 1 of 2)
Aspect: biological process
Evidence codes: EXP inferred from experiment; IBA biological aspect of ancestor; IDA direct assay; IEA electronic annotation; IGI genetic interaction; IMP mutant phenotype; IPI physical interaction; ISS sequence or structural similarity; NAS non-traceable author statement; TAS traceable author statement

Genes annotated directly (585):
- ACE2: involved in, IDA PMID:17906677
- ACVR2B: involved in, IGI with HJV (occurs in liver; has input HAMP) PMID:18326817
- AEBP1: involved in, IMP (has input FABP4) PMID:15654748
- AEBP2: involved in, NAS PMID:29348366; NAS PMID:33514705; IEA
- ALX1: acts upstream of or within, IDA PMID:8756334
- AMOT: involved in, IMP PMID:21205866
- ANKRD2: acts upstream of or within, IGI with NFKB1 PMID:24434510
- ANXA4: involved in, IDA (part of negative regulation of tumor necrosis factor-mediated signaling pathway) PMID:20237821
- APBB1: involved in, IGI with APP (has input CLU) PMID:21803450
- APBB2 (amyloid beta precursor protein binding family B member 2): involved in, IDA (has input TYMS; occurs in fibroblast) PMID:12089154
- APP: involved in, IGI with APBB1 (has input CLU) PMID:21803450
- AR: involved in, IMP PMID:12902338
- ARID4A: involved in, NAS PMID:22865885; NAS PMID:9651585
- ARID4B: involved in, NAS PMID:22865885; NAS PMID:9651585
- ARID5A: involved in, IDA PMID:15941852
- ARID5B (AT-rich interaction domain 5B): involved in, IDA PMID:8649988
- ARX (aristaless related homeobox): involved in, IDA (has input LMO1; has input SHOX2) PMID:22194193; IEA
- ASCL1: involved in, IDA PMID:11736660
- ASCL2: involved in, IDA PMID:14561729; IEA
- ATF2: involved in, EXP PMID:11231009
- ATF3: involved in, TAS (has input DDIT3) PMID:14685163; IDA PMID:7515060; IDA PMID:8622660; IEA
- ATF7: involved in, IDA PMID:8288576
- ATN1 (atrophin 1): involved in, IDA PMID:10973986
- AURKB: involved in, IDA PMID:20959462
- BACH1: involved in, IDA (has input HMOX1) PMID:12511571; IMP (part of intracellular iron ion homeostasis) PMID:21555518; IDA PMID:24035498; NAS PMID:33897412; 1 more
- BACH2: involved in, NAS PMID:27052415; IEA
- BATF3 (basic leucine zipper ATF-like transcription factor 3): involved in, IDA (has input MMP1) PMID:15467742
- BCL11A: involved in, IDA PMID:16704730; IDA (has input HBG2) PMID:19153051; IDA (has input HBG2; occurs in erythrocyte; has input HBG1; occurs in erythrocyte; has input HBZ) PMID:29606353
- BCL6: acts upstream of or within, IDA PMID:11929873 | involved in, IDA PMID:15577913; IDA PMID:16704730; IBA
- BCOR: involved in, IMP PMID:19578371; IBA
- BEND3 (BEN domain containing 3): involved in, IDA PMID:21914818; IBA
- BHLHE40 (basic helix-loop-helix family member e40): involved in, IDA PMID:12397359; IDA PMID:12624110; IDA PMID:14672706; IDA (has input PER1) PMID:15193144; 2 more
- BHLHE41: involved in, IDA PMID:14672706; IDA (has input PER1) PMID:15193144; ISS; IBA; 1 more
- BIN1: involved in, IDA PMID:10412034
- BMI1: involved in, IMP PMID:19636380; IBA
- BMP2: acts upstream of, IDA PMID:19736317 | acts upstream of or within, IDA PMID:9187146
- BMP4: acts upstream of or within, IDA PMID:9187146 | involved in, ISS (has input BMP7; occurs in outflow tract myocardium)
- BMP6: involved in, ISS (occurs in duodenum; has input CYBRD1; occurs in duodenum; has input SLC11A2; occurs in duodenum); IEA
- BPTF (bromodomain PHD finger transcription factor): acts upstream of or within, IDA PMID:10727212
- BRMS1: involved in, NAS PMID:22865885; NAS PMID:9651585; IBA
- BRMS1L: involved in, NAS PMID:22865885; NAS PMID:9651585; IBA
- BTRC: involved in, TAS PMID:11001584
- C1QBP: involved in, IDA PMID:15243141
- CALR (calreticulin): involved in, IDA PMID:8107809
- CBFA2T3: involved in, IDA PMID:18456661
- CBX2: involved in, IMP PMID:21282530; IBA; IEA
- CBX4: involved in, IMP PMID:21282530; IBA; IEA
- CBX5: involved in, IMP PMID:19617346
- CBX6: involved in, IMP PMID:21282530; IBA; IEA
- CBX7: involved in, IMP PMID:19636380; IMP PMID:21282530; IBA; IEA
- CBX8: involved in, IMP PMID:19636380; IMP PMID:21282530; IBA; IEA
- CCND1: involved in, IDA PMID:16569215; IDA PMID:18417529
- CDC73: involved in, IMP (has input MYC) PMID:18987311; IEA
- CDKN2A: involved in, IDA PMID:10353611
- CDX2: involved in, IDA (has input ALPI) PMID:15677472
- CEBPB: involved in, IEA; ISS; ISS PMID:15308669
- CGGBP1: involved in, IDA (has input FMR1) PMID:10692448
- CHD3: involved in, IDA PMID:27068747
- CHD8: involved in, IMP PMID:25294932
- CIITA: involved in, IDA (part of type II interferon-mediated signaling pathway; part of negative regulation of collagen biosynthetic process) PMID:19041327; IMP PMID:19041327
- CIRSR: acts upstream of or within, IDA PMID:9874765
- CITED2: involved in, IMP PMID:17906695; IDA (part of cellular response to hypoxia) PMID:22735262
- CNBP: involved in, IDA (has input MYC) PMID:23774591
- CNOT1: involved in, IDA PMID:16778766
- CNOT2: involved in, IDA PMID:14707134; IDA PMID:16712523
- COMMD1: acts upstream of or within, IDA PMID:16573520
- COMMD6: acts upstream of or within, IDA PMID:16573520
- COQ7: involved in, IMP (has input WWOX; has input SOD2; has input NFE2L2; has input HMOX1) PMID:25961505
- CPEB3: involved in, IDA PMID:20639532
- CREB1: involved in, IDA PMID:19861239
- CREBBP: involved in, IDA PMID:21539536
- CREBRF: involved in, IDA PMID:18391022
- CREM: involved in, IMP (has input IL2) PMID:12626549
- CRY1: involved in, IDA PMID:12397359; IDA PMID:14672706; IDA PMID:15147242; IEA
- CRY2 (cryptochrome circadian regulator 2): involved in, IDA PMID:12397359; IDA PMID:14672706; IDA PMID:15147242
- CRYM: involved in, IMP PMID:11897713
- CTBP1 (C-terminal binding protein 1): involved in, IMP PMID:19162039; IMP PMID:21102443
- CTBP2: involved in, TAS PMID:20705609
- CTCF: involved in, IDA (has input MYC) PMID:8649389
- CTNNBIP1 (catenin beta interacting protein 1): involved in, IDA (part of negative regulation of canonical Wnt signaling pathway) PMID:11751639; IEA
- CTNND1: involved in, IMP (part of endothelial cell) PMID:20123964
- CUL2: involved in, NAS PMID:28591624
- CUX1: involved in, TAS PMID:1301999
- CUX2: involved in, IDA PMID:15656993; IEA
- CXXC5: involved in, IDA PMID:23303788
- DAB2: involved in, IMP PMID:12805222
- DAB2IP: involved in, IDA PMID:15310755; IMP PMID:20154697
- DACH1: involved in, IDA PMID:20956529; IMP PMID:20956529
- DACT1: involved in, IDA PMID:18936100; IDA (part of negative regulation of canonical Wnt signaling pathway) PMID:18936100
- DCAF1: involved in, IDA PMID:24140421
- DDIT3: acts upstream of or within, IDA (occurs in T cell) PMID:24038088 | involved in, IGI with ATF4 PMID:11478948; IDA (part of anterior/posterior axis specification) PMID:16434966; IDA (has input ASNS; part of response to endoplasmic reticulum stress) PMID:18940792; IBA; 2 more
- DDX20: involved in, IDA PMID:12007404; IEA
- DDX5: involved in, IDA PMID:15298701
- DEAF1 (DEAF1 transcription factor): involved in, IDA (has input DEAF1) PMID:24726472
- DKK1: involved in, IDA PMID:20723538; ISS
- DLG1 (discs large MAGUK scaffold protein 1): involved in, IMP (occurs in T cell; has input InterPro:IPR008366) PMID:20551903
- DLX1: involved in, IMP PMID:14671321
- DLX4: involved in, IDA PMID:11909945
- DMAP1: involved in, IDA PMID:15367675; IBA
- DNAJA3 (DnaJ heat shock protein family (Hsp40) member A3): involved in, IDA PMID:21106534
- DNAJB1: involved in, IDA PMID:9499401; IBA
- DNMT1: involved in, TAS PMID:10888872
- DNMT3A: involved in, IMP (has input CCND1) PMID:19786833; IDA (has input MLH1; has input SIM1; has input TGFB2) PMID:23042785
- DNMT3B: involved in, IDA PMID:17303076; IBA; IEA
- DPF2: involved in, TAS PMID:28533407
- DR1: involved in, NAS PMID:11461703; IDA PMID:18838386; IDA PMID:8670811; IEA
- DRAP1: involved in, NAS PMID:11461703; TAS PMID:8608938; IDA PMID:8670811; IEA
- DUSP22: acts upstream of or within, IMP PMID:16636663
- DUSP26: involved in, IDA PMID:16581800
- E2F1: involved in, IMP (causally upstream of regulation of G1/S transition of mitotic cell cycle) PMID:20224733
- E2F6: involved in, IDA PMID:9501179; TAS PMID:9501179; IDA PMID:9704927
- E2F7: involved in, IDA PMID:22802528; IEA
- E2F8: involved in, IDA (has input E2F1) PMID:16179649; ISS; IEA
- E4F1: involved in, IDA PMID:14645522; IDA (has input CCNA2) PMID:16652157
- EDN1: involved in, IDA PMID:19767294
- EDNRB: involved in, IMP PMID:19767294; ISS; IEA
- EED: involved in, NAS PMID:29348366; NAS PMID:33514705; NAS PMID:35800061; IBA; 1 more
- EHMT2: acts upstream of or within, IDA PMID:19144645 | involved in, IBA
- EID1: acts upstream of or within, IDA PMID:11073990
- EID2: involved in, IDA (part of negative regulation of SMAD protein signal transduction) PMID:14612439
- ELANE: involved in, IMP PMID:19506020
- ELK3: involved in, IDA (has input UniProtKB:Q02566) PMID:12933792
- ELK4: involved in, IMP PMID:22722849
- ELOB: involved in, NAS PMID:28591624
- ELOC: involved in, NAS PMID:28591624
- EN1: involved in, IDA PMID:21672318
- EN2: involved in, ISS PMID:12642491
- ENG: involved in, IDA PMID:18974388
- ENO1: involved in, IDA PMID:2005901; IDA (has input MYC) PMID:2005901
- EP300: involved in, IDA PMID:10733570; IDA PMID:16337145
- EPC1 (enhancer of polycomb 1): acts upstream of or within, IDA PMID:10976108
- EPO: involved in, IMP (has input HAMP) PMID:16497104
- EPOP (elongin BC and polycomb repressive complex 2 associated protein): involved in, NAS PMID:35800061
- ERF: involved in, IDA PMID:7588608
- ESR1: involved in, IMP (has input RNAcentral:URS0000245997_9606; has input RNAcentral:URS000075C381_9606; part of cellular response to estrogen stimulus) PMID:20388878
- ESR2: involved in, IDA (has input CRHBP; has input UniProtKB:P24388) PMID:15345745
- ESX1: involved in, IDA (has input KRAS) PMID:15897875
- ETS2: involved in, IDA (has input BRCA1) PMID:12637547
- ETV5: involved in, IDA PMID:17126306
- ETV6: involved in, IDA (has input NCBI_Gene:14247) PMID:10514502; IMP (has input NCBI_Gene:14247) PMID:10514502
- ETV7: involved in, IDA PMID:11108721
- EZH1: involved in, NAS PMID:33514705; NAS PMID:35800061; ISS PMID:19026781
- EZH2: involved in, IDA PMID:20154697; NAS PMID:29348366; NAS PMID:35800061; IEA
- EZR: involved in, IMP (occurs in T cell; has input InterPro:IPR008366) PMID:20551903
- FASLG: involved in, IDA PMID:17557115
- FBP1: involved in, IMP PMID:25043030
- FHL2: involved in, IDA PMID:15692560; IBA; IEA
- FLCN: involved in, IMP (has input GPNMB; has input TFE3; has input GREM1; has input CDH1; has input SULT1C2) PMID:21209915; IBA; IEA
- FLYWCH1: involved in, IMP (has input ZEB1) PMID:30097457
- FNIP1: involved in, IDA (has participant GPNMB) PMID:21209915
- FNIP2 (folliculin interacting protein 2): involved in, IDA (has input GPNMB) PMID:21209915
- FOSB: involved in, TAS PMID:1900040
- FOXA2: involved in, ISS (has input UniProtKB:P14246; has input UniProtKB:P52792); ISS PMID:12642491
- FOXD3 (forkhead box D3): involved in, IDA PMID:22306510; ISS
- FOXM1: involved in, IMP PMID:20531406
- FOXO3: involved in, IDA PMID:18393360; IMP PMID:18787191; IDA (has input VMP1) PMID:20371612; IDA PMID:21621563; 1 more
- FOXP3: involved in, IDA PMID:16873067
- FRK: involved in, IDA (has input TERT) PMID:12837246
- FST: involved in, IDA PMID:12702211
- FZD6: involved in, IDA PMID:14747478
- GADD45A: involved in, IMP PMID:23329839
- GATA1: involved in, IDA PMID:22235304; IBA
- GATA6: involved in, IDA PMID:18177748; IBA
- GATAD2A: involved in, IEA; IBA
- GATAD2B: involved in, IEA; IBA
- GFI1: involved in, IDA (has input CYP27B1; causally upstream of negative regulation of vitamin D biosynthetic process) PMID:15947108; IDA PMID:19506020
- GFI1B: involved in, IDA PMID:9566867
- GLI2: involved in, IDA PMID:15994174; IMP PMID:15994174
- GLI3: acts upstream of or within, IDA PMID:10693759 | involved in, IDA PMID:12435627; IDA PMID:19084012; IEA
- GPS2: involved in, IDA PMID:11931768; IDA PMID:19858209; IEA
- GSTP1: acts upstream of, ISS
- GTF2IRD1: involved in, IDA PMID:11438732
- GZF1: involved in, IDA PMID:16049025; IMP (has input HOXA10) PMID:16049025; IEA
- H1-5: involved in, IMP PMID:22956909
- HAMP: involved in, ISS (occurs in liver; has input SMAD7; occurs in liver; has input BMP6; occurs in liver)
- HAND1: involved in, IDA PMID:11802795
- HDAC1: involved in, IMP PMID:18850004; IDA PMID:18854353; IGI with UniProtKB:P04426, DACT1 (occurs in nucleus) PMID:18936100; NAS PMID:22865885; 3 more
- HDAC10: involved in, IDA PMID:11726666
- HDAC2: involved in, IMP PMID:19041327; IMP PMID:19276356; NAS PMID:22865885; NAS PMID:9651585
- HDAC3: involved in, IMP PMID:12628926; IDA PMID:16569215; IDA PMID:18417529; IDA PMID:18854353
- HDAC4: acts upstream of or within, IGI with UniProtKB:P10085 PMID:15743821; IGI with UniProtKB:P20695 PMID:15743821; IGI with UniProtKB:Q8CFN5 PMID:15743821; IDA PMID:16236793 | involved in, IDA PMID:10869435; IMP PMID:18850004; IMP PMID:19276356; IEA
- HDAC5: acts upstream of or within, IDA PMID:16236793 | involved in, IDA PMID:10869435; IMP PMID:10983972; IMP PMID:19351956; IMP (has input GCM1; has input ERVW-1) PMID:23867755; 1 more
- HDAC8: involved in, TAS PMID:10748112
- HDAC9: acts upstream of or within, IDA PMID:10655483 | involved in, IDA PMID:11535832; IEA
- HDGF: involved in, IDA PMID:19162039; IEA
- HES1: involved in, IDA PMID:12032823; IDA PMID:12535671; IBA; IEA
- HESX1: involved in, IDA PMID:11748154; IEA
- HEXIM1: involved in, IMP PMID:18483487; IEA; IBA
- HEXIM2: involved in, IDA PMID:15713662; IEA; IBA
- HEY1: involved in, IMP PMID:11486045; IDA PMID:16043483; IDA (part of negative regulation of smooth muscle cell differentiation; part of negative regulation of Notch signaling pathway) PMID:18239137; IDA PMID:21290414; 2 more
- HEY2: involved in, IDA PMID:10692439; IMP PMID:11486045; IDA PMID:12535671; IDA PMID:16043483; 7 more
- HHEX: involved in, IDA PMID:10871399; IDA PMID:15016828; IDA PMID:18713067; TAS PMID:19324893
- HIC1: involved in, IDA PMID:12052894; IDA PMID:15231840; ISS; IEA
- HIF1AN: acts upstream of, IDA PMID:19071119
- HIVEP1: involved in, IDA PMID:17008448; IEA
- HJV: involved in, ISS (occurs in hepatocyte; has input BMP6; occurs in Kupffer cell; has input BMP6; has input BMP6); IEA
- HMBOX1: involved in, IDA (has input IFNG) PMID:21839858
- HMGA2 (high mobility group AT-hook 2): involved in, IDA PMID:14627817; IEA
- HMGB1 (high mobility group box 1): involved in, IDA PMID:11748232; IGI with H1-0 PMID:19158276; IMP (has input TNF) PMID:19158276
- HMGB2 (high mobility group box 2): involved in, IDA PMID:11748232
- HNRNPU: involved in, IMP PMID:9353307
- HOTAIR: involved in, IMP PMID:27634931
- HOXA7 (homeobox A7): acts upstream of or within, IDA PMID:11435435 | involved in, IDA PMID:11435435; IDA PMID:14704364
- HOXB13: involved in, IDA (has input CCND1) PMID:15126340
- HOXD9: involved in, IDA PMID:1756725
- HSBP1: involved in, TAS PMID:9649501
- HSF1 (heat shock transcription factor 1): involved in, IDA (has input IL1B) PMID:8926278; IDA PMID:9341107
- HSF4: involved in, IDA PMID:8972228
- HSPA1A: involved in, IDA PMID:9499401
- ID1: involved in, IDA PMID:7665172; IEA; IBA
- ID2: involved in, IEA; ISS; IBA
- ID3: involved in, TAS PMID:25248477; IEA; IBA
- ID4: involved in, IDA PMID:7665172; IEA; IBA
- IFI16: involved in, IDA PMID:12894224; IMP PMID:22046441
- IFI27: acts upstream of or within, IGI with NR4A1 PMID:22427340
- IGBP1: involved in, IMP PMID:17438131
- IKZF5: involved in, IDA PMID:10978333
- IL33: involved in, IMP PMID:17185418
- IL4: involved in, IDA (has input CCN2) PMID:11967989
- ING1: involved in, NAS PMID:22865885; NAS PMID:9651585
- ING2: involved in, NAS PMID:22865885; NAS PMID:9651585
- INSM1: involved in, IDA PMID:11842116; IDA PMID:16569215; IDA PMID:18417529; IDA PMID:19124461; 1 more
- IRF2: involved in, TAS PMID:7507207; IEA
- IRF2BP1: acts upstream of or within, IDA PMID:12799427 | involved in, IDA PMID:18671972; IEA
- IRF2BP2: acts upstream of or within, IDA PMID:12799427 | involved in, IEA
- IRF2BPL: involved in, IDA (has input PENK) PMID:17627301; IEA
- IRF7: involved in, TAS PMID:9315633
- IRF8: involved in, IDA (has input HLA-B) PMID:1460054; TAS PMID:1460054; IDA PMID:25122610; IEA
- IRX1: involved in, IDA (has input BDKRB2; has input BPI; has input COL9A3; has input FGF7; has input NPTX1) PMID:20440264
- IRX2: involved in, IDA (has input CXCL10; has input CCL5) PMID:26560478
- IRX3: involved in, IEA; ISS (occurs in His-Purkinje system; has input GJA1; part of regulation of gap junction assembly) PMID:21825130
- JARID2: involved in, NAS PMID:29348366; NAS PMID:33514705; IEA
- JAZF1: acts upstream of or within, IDA PMID:15302918
- JDP2: involved in, EXP PMID:11231009; IDA PMID:18671972
- JUN: involved in, IMP (has input PRKN; part of response to endoplasmic reticulum stress) PMID:21113145; IDA PMID:2833704
- JUND: involved in, IDA PMID:22327296
- KANK2: involved in, IDA PMID:17476305; IBA
- KAT14: involved in, IDA PMID:18838386
- KAT2A: involved in, IDA PMID:18838386
- KAT2B: involved in, IDA PMID:18838386
- KAT5: involved in, IMP PMID:17360565
- KCNIP3: involved in, IDA PMID:10078534; IBA
- KDM1A: involved in, IMP PMID:17805299; IDA PMID:19497860; IMP (has input GRHL1) PMID:35013237; ISS; 1 more
- KDM2A: involved in, IMP PMID:26037310
- KEAP1: involved in, IDA (has input NQO1) PMID:17015834
- KLF10: involved in, TAS PMID:9748269
- KLF11: involved in, IDA (causally upstream of regulation of G1/S transition of mitotic cell cycle) PMID:21171965; TAS PMID:9748269
- KLF12: acts upstream of or within, IDA PMID:16615998 | involved in, IDA PMID:10704285; IEA
- KLF2: involved in, IDA (has input VEGFA; occurs in endothelial cell of umbilical vein) PMID:26299712
- KLF4: involved in, IDA (has input VCAM1) PMID:20551324
- KLF7 (KLF transcription factor 7): involved in, IMP PMID:16339272
- KLF8: involved in, IMP (has input HBB) PMID:10756197
- KMT5A: involved in, IMP PMID:17707234; IBA
- LARP7: involved in, IMP PMID:18483487; IEA
- LCOR: involved in, IDA (part of cellular response to estradiol stimulus) PMID:12535528; NAS PMID:35800061
- LEF1: involved in, IMP PMID:20363964
- LINC-PINT: involved in, IMP PMID:30367041
- LOXL2: involved in, IDA PMID:25959397
- LRRFIP1: involved in, IDA (has input EGFR) PMID:14522076; IBA
- LYAR: involved in, IMP PMID:25092918; IDA PMID:31413131; IBA; IEA
- MACROH2A1 (macroH2A.1 histone): involved in, IMP (has input HOXA2; has input HOXA3; has input HOXA10) PMID:19734898; IBA
- MACROH2A2: involved in, IMP (has input HOXA2; has input HOXA3; has input HOXA10) PMID:19734898; IBA
- MAD2L2: involved in, IDA (part of negative regulation of canonical Wnt signaling pathway) PMID:19443654; IMP PMID:19443654
- MAF: involved in, NAS PMID:27052415; NAS PMID:33897412
- MAFB: involved in, NAS PMID:27052415; NAS PMID:33897412
- MAFF: involved in, NAS PMID:27052415; NAS PMID:33897412
- MAFG: involved in, NAS PMID:27052415; NAS PMID:33897412
- MAFK: involved in, NAS PMID:27052415; NAS PMID:33897412; IDA PMID:9150357
- MAGEA1: involved in, IDA PMID:15316101; IBA
- MAGEA2: involved in, IDA PMID:16847267; IBA
- MAP2K5: involved in, ISS (has input KLF2; has input KLF4; has input NOS3); IEA
- MAP3K10: involved in, IMP PMID:19801649
- MAX: involved in, NAS PMID:10601024; IDA PMID:10723141; IDA PMID:8521822
- MAZ: involved in, IDA PMID:26089202
- MBD2: involved in, IGI with HDAC1 (has input SERPINB5) PMID:23770133; IBA
- MBIP: involved in, IDA PMID:18838386
- MCPH1: involved in, IDA (has input TERT) PMID:12837246
- MDM2: involved in, IDA PMID:9271120
- MDM4: involved in, IDA PMID:9226370
- MECP2: involved in, TAS PMID:9620804; IEA; IBA
- MED25: involved in, IMP (has input THRA) PMID:17641689
- MEF2A: involved in, IDA PMID:16484498
- MEF2C: involved in, IMP PMID:18079734
- MEIS2 (Meis homeobox 2): involved in, TAS PMID:10764806
- MEN1: involved in, IDA (has input TERT) PMID:12837246; IDA PMID:22327296; IDA (has input TERT) PMID:23784080; IDA PMID:9989505
- MGA: involved in, NAS PMID:10601024
- MIR101-1: involved in, IDA PMID:30692230
- MIR128-1: involved in, IDA (occurs in epithelial cell; occurs in liver; causally upstream of negative regulation of cholesterol efflux) PMID:23990020
- MITF: involved in, IMP (has input ZEB1) PMID:24769727
- MLX: involved in, NAS PMID:10593926; IMP PMID:10918583
- MNT: involved in, NAS PMID:10593926; IDA PMID:9184233; IMP PMID:9598315
- MORC3: involved in, IDA (part of negative regulation of interferon-beta production; has input IFNB1) PMID:34759314
- MSX2: involved in, IMP PMID:14671321; ISS
- MTDH: involved in, IDA PMID:15927426
- MTF2: involved in, NAS PMID:35800061
- MUC1: involved in, IDA PMID:15710329
- MXD1: involved in, NAS PMID:10593926; IDA (has input TERT) PMID:10723141; IDA PMID:10723141; IDA (has input TERT) PMID:12837246; 1 more
- MXD4: involved in, NAS PMID:10593926; ISS
- MXI1: involved in, IDA (has input CCNB1) PMID:11875718
- MYB: involved in, IMP PMID:20531406
- MYC: involved in, IDA PMID:10412034; IDA PMID:18393360; IDA PMID:19160485; IMP (has input CCND1) PMID:19786833; 1 more
- MYOZ1: involved in, IEA; ISS PMID:18846255
- MYOZ2: involved in, ISS (occurs in heart); IEA
- MZF1: involved in, IDA (has input CD34) PMID:7579328
- NACC2: involved in, IMP (has input MDM2) PMID:22926524
- NCK1: involved in, IDA (has input DDIT3; part of response to endoplasmic reticulum stress; has input PPP1R15A; part of response to endoplasmic reticulum stress; has input HSP90B1) PMID:16835242; IEA
- NCOA5: involved in, NAS PMID:25755249
- NCOR1: involved in, IMP PMID:12628926; IMP PMID:18052923; IMP (has input CPT1A; part of negative regulation of fatty acid metabolic process; has input PDK4; part of negative regulation of glycolytic process) PMID:19955185; IMP (has input RNAcentral:URS0000245997_9606; has input RNAcentral:URS000075C381_9606; part of cellular response to estrogen stimulus) PMID:20388878; 1 more
- NCOR2: acts upstream of or within, IDA PMID:10097068 | involved in, IMP PMID:12628926; IMP PMID:18052923; IMP (has input HMGCS2; part of regulation of ketone metabolic process) PMID:19955185; IMP (has input RNAcentral:URS0000245997_9606; has input RNAcentral:URS000075C381_9606; part of cellular response to estrogen stimulus) PMID:20388878; 1 more
- NEDD4: involved in, IMP (part of DNA damage response) PMID:17996703
- NEUROG3: involved in, IDA PMID:14576336
- NFE2L1: involved in, IDA PMID:15308669
- NFIB: involved in, IDA PMID:9099724
- NFIC (nuclear factor I C): acts upstream of or within, IGI with UniProtKB:O89090 PMID:1524678 | involved in, IDA PMID:19706729
- NFIL3: involved in, IMP PMID:20093779
- NFIX: involved in, IDA PMID:19706729
- NFKB1: acts upstream of or within, IGI with ANKRD2 PMID:24434150 | involved in, IMP (has input FBP1) PMID:19881551; NAS PMID:30205516
- NFKB2: involved in, NAS PMID:30205516
- NFKBIA: acts upstream of or within, IDA PMID:11931770 | involved in, IMP (part of negative regulation of lipid storage) PMID:16938301
- NFX1 (nuclear transcription factor, X-box binding 1): involved in, IDA PMID:7964459; TAS PMID:7964459; IBA; IEA
- NIPBL: involved in, IDA PMID:18854353
- NKAP: involved in, IMP PMID:31587868
- NKX2-1: acts upstream of or within, IDA PMID:23143308
- NKX2-5: involved in, IMP PMID:19479054; ISS PMID:8900537
- NKX3-1: involved in, IDA (has input QSOX1; has input CTSE; has input SPRR2A; has input CLU) PMID:19597465; IEA
- NKX6-3: involved in, IDA (has input BCL2; has input BCL3; has input MCL1; has input MDM2) PMID:26314965
- NOC2L: involved in, IDA PMID:20123734; IDA PMID:20959462
- NOG (noggin): involved in, ISS (has input BMP10; occurs in cardiac ventricle); IEA
- NOP53: involved in, IMP PMID:25956029
- NOTCH1: involved in, IMP (has input CDH1; causally upstream of negative regulation of cell-cell adhesion mediated by cadherin; negatively regulates cell adhesion mediator activity; part of negative regulation of cell adhesion molecule production) PMID:17984306; ISS; IEA
- NOTCH4: involved in, IMP (has input CDH1; causally upstream of negative regulation of cell-cell adhesion mediated by cadherin; negatively regulates cell adhesion mediator activity; part of negative regulation of cell adhesion molecule production) PMID:17984306
- NR0B1: involved in, IMP (part of negative regulation of gluconeogenesis) PMID:19651776; IBA
- NR0B2 (nuclear receptor subfamily 0 group B member 2): involved in, TAS PMID:11030331; IBA; IEA
- NR1D1: acts upstream of or within, IDA PMID:19955433 | involved in, IMP (has input TLR4; causally upstream of negative regulation of toll-like receptor 4 signaling pathway) PMID:18511497; IDA (has input NR1D1) PMID:8622974; IBA
- NR1H4: involved in, IBA; IEA; ISS PMID:21757002
- NR2C1: involved in, IPI with NR2C2 PMID:17974920; IEA
- NR2C2: involved in, IPI with NR2C1 PMID:17974920
- NR2F1: involved in, IDA PMID:10644740; IDA (has input LHCGR) PMID:10644740; IBA
- NR2F2: involved in, IDA PMID:19210544; IDA PMID:9343308; IBA
- NR2F6: involved in, IDA PMID:10644740; IBA; IEA
- NR3C1: involved in, IMP PMID:12902338; IDA PMID:1894621
- NR4A2: involved in, IMP (has input SNCA) PMID:18463503; TAS (has input SNCA) PMID:22988876
- NRIP1: involved in, IDA PMID:10364267; IBA
- NUPR2: involved in, IDA PMID:25899918
- OGT: involved in, NAS PMID:22865885
- ORC2: involved in, TAS PMID:8808289
- OTP: involved in, IDA PMID:29107289
- OTUD7B: involved in, IDA (has input ICAM1; has input CXCL8) PMID:21097510; IEA
- OVOL2: involved in, IDA PMID:19700410; IEA
- PARP1: involved in, IDA PMID:15607977; IDA PMID:22464733; TAS
- PARP15: involved in, IMP PMID:16061477
- PARP9 (poly(ADP-ribose) polymerase family member 9): involved in, IMP PMID:16061477
- PAWR: involved in, TAS PMID:8943350; IEA
- PCGF2: involved in, IMP PMID:19636380; IBA; IEA
- PDE2A: involved in, IDA PMID:17329248
- PEG3: acts upstream of or within, ISS
- PER3 (period circadian regulator 3): involved in, IDA PMID:26903630; IBA
- PHB1: involved in, IDA PMID:16964284; IDA PMID:18487222
- PHF1: involved in, NAS PMID:35800061
- PHF12: acts upstream of or within, IDA PMID:22048773 | involved in, IBA
- PHF19 (PHD finger protein 19): involved in, NAS PMID:35800061; IEA
- PHF21A (PHD finger protein 21A): acts upstream of or within, IDA PMID:15325272
- PHF6: involved in, IDA PMID:24554700
- PITX2: involved in, IDA PMID:19174163; IEA
- PLA2G10 (phospholipase A2 group X): involved in, IDA (causally upstream of negative regulation of cholesterol efflux) PMID:20844270; IEA
- PLK1: involved in, IMP PMID:18174154
- PLK3: involved in, IDA PMID:19490146
- POLE3: involved in, IDA PMID:18838386
- POU4F1: involved in, ISS; IEA; ISS (has input CDKN1A; has input BAX) PMID:18421303
- POU4F2: involved in, IDA (has input RIT2; occurs in neuron) PMID:23805044; ISS; IEA
- POU5F1: involved in, IDA PMID:19409607
- POU6F1: involved in, IDA PMID:8645295
- PPARA: involved in, IDA (has input APOBR) PMID:12700342; IDA (has input APOA1) PMID:9748239; IBA
- PPARG: involved in, IDA (has input APOBR) PMID:12700342; ISS; IBA
- PPID: involved in, IMP PMID:18708059
- PRDM1: involved in, IDA PMID:1851123; TAS PMID:1851123; IEA
- PRDM16: involved in, IDA PMID:19049980
- PRDM2: involved in, IDA PMID:9334209
- PRDM5: acts upstream of or within, IMP (part of regulation of extracellular matrix organization; occurs in fibroblast; part of regulation of extracellular matrix organization; occurs in cornea) PMID:21664999 | involved in, IDA PMID:17636019
- PRDM6: involved in, IDA PMID:16537907
- PRKN: involved in, IMP (has input TP53; part of negative regulation of neuron apoptotic process) PMID:23985028
- PROX1: involved in, IDA PMID:15205472
- PSMD10: involved in, IDA PMID:16023600
- PTCH1: involved in, IMP (has input GLI1) PMID:16229683
- PTPRC: involved in, IGI with IL4 (has input AICDA; occurs in B cell; part of positive regulation of interleukin-4-mediated signaling pathway) PMID:12574355
- PURA: involved in, IDA PMID:26089202; ISS (has input MYH6; occurs in cardiac muscle cell); IEA
- PURB: involved in, ISS (has input MYH6; occurs in cardiac muscle cell); IEA
- RANBP2: involved in, IDA PMID:17264123
- RB1: involved in, TAS (causally upstream of negative regulation of G1/S transition of mitotic cell cycle) PMID:19149898
- RBBP4 (RB binding protein 4, chromatin remodeling factor): involved in, NAS PMID:22865885; NAS PMID:29348366; NAS PMID:33514705; NAS PMID:35800061; 1 more
- RBBP7 (RB binding protein 7, chromatin remodeling factor): involved in, NAS PMID:22865885; NAS PMID:29348366; NAS PMID:33514705; NAS PMID:35800061; 1 more
- RBPJ: involved in, IMP PMID:18663143; ISS; IEA
- RBX1: involved in, NAS PMID:28591624
- RELA: involved in, IDA (has input BMP4) PMID:17350185; IEA
- REST: involved in, IDA PMID:21284946; TAS PMID:7697725; IDA PMID:8568247

GO term: negative regulation of transcription by RNA polymerase II
Any process that stops, prevents, or reduces the frequency, rate or extent of transcription mediated by RNA polymerase II.
Identifier: GO:0000122
Synonyms: down regulation of transcription from RNA polymerase II promoter; down-regulation of transcription from RNA polymerase II promoter; downregulation of transcription from RNA polymerase II promoter; inhibition of transcription from RNA polymerase II promoter; negative regulation of transcription from Pol II promoter; negative regulation of transcription from RNA polymerase II promoter
Parent terms: is a regulation of transcription by RNA polymerase II; is a negative regulation of DNA-templated transcription
Regulates: negatively regulates transcription by RNA polymerase II
Child terms with annotated genes: negative regulation of transcription initiation by RNA polymerase II (14); negative regulation of termination of RNA polymerase II transcription (2); negative regulation of snRNA transcription by RNA polymerase II (1)
